Prognathism mandibular
Homo sapiens, Enrichr library Rare Diseases AutoRIF Gene Lists

Set type: genes associated with a disease
Resource: https://amp.pharm.mssm.edu/geneshot/

Genes (125):
- ADAMTS1 (ADAM metallopeptidase with thrombospondin type 1 motif 1)
- ADM (adrenomedullin)
- ALPL (alkaline phosphatase, biomineralization associated)
- ANXA2 (annexin A2)
- APP (amyloid beta precursor protein)
- ARC (activity regulated cytoskeleton associated protein)
- ARHGAP21 (Rho GTPase activating protein 21)
- BAD (BCL2 associated agonist of cell death)
- BMP3 (bone morphogenetic protein 3)
- C2 (complement C2)
- C3 (complement C3)
- C5 (complement C5)
- C6 (complement C6)
- C7 (complement C7)
- CAD (carbamoyl-phosphate synthetase 2, aspartate transcarbamylase, and dihydroorotase)
- CALN1 (calneuron 1)
- CAPS (calcyphosine)
- CAST (calpastatin)
- COIL (coilin)
- COL1A1 (collagen type I alpha 1 chain)
- COL2A1 (collagen type II alpha 1 chain)
- CPO (carboxypeptidase O)
- CRP (C-reactive protein)
- CXCR1 (C-X-C motif chemokine receptor 1)
- CXCR2 (C-X-C motif chemokine receptor 2)
- DPT (dermatopontin)
- DUSP6 (dual specificity phosphatase 6)
- EDA (ectodysplasin A)
- EPB41 (erythrocyte membrane protein band 4.1)
- EPB41L2 (erythrocyte membrane protein band 4.1 like 2)
- EVC (EvC ciliary complex subunit 1)
- EVC2 (EvC ciliary complex subunit 2)
- F2 (coagulation factor II, thrombin)
- FAS (Fas cell surface death receptor)
- FAU (FAU ubiquitin like and ribosomal protein S30 fusion)
- FBN3 (fibrillin 3)
- FGF10 (fibroblast growth factor 10)
- FGF12 (fibroblast growth factor 12)
- FGF20 (fibroblast growth factor 20)
- FGF23 (fibroblast growth factor 23)
- FGF7 (fibroblast growth factor 7)
- FGFR1 (fibroblast growth factor receptor 1)
- FGFR2 (fibroblast growth factor receptor 2)
- FGFR3 (fibroblast growth factor receptor 3)
- FH (fumarate hydratase)
- FLNB (filamin B)
- FOXO3 (forkhead box O3)
- FUS (FUS DNA/RNA binding protein)
- GAL (galanin and GMAP prepropeptide)
- GALE (UDP-galactose-4-epimerase)
- GAN (gigaxonin)
- GHR (growth hormone receptor)
- GHRH (growth hormone releasing hormone)
- GLA (galactosidase alpha)
- GSS (glutathione synthetase)
- HDAC4 (histone deacetylase 4)
- HOXA2 (homeobox A2)
- HSPG2 (heparan sulfate proteoglycan 2)
- IGF1 (insulin like growth factor 1)
- IHH (Indian hedgehog signaling molecule)
- IL10 (interleukin 10)
- INHA (inhibin subunit alpha)
- KAT6B (lysine acetyltransferase 6B)
- KIT (KIT proto-oncogene, receptor tyrosine kinase)
- KRT7 (keratin 7)
- KY (kyphoscoliosis peptidase)
- LMX1B (LIM homeobox transcription factor 1 beta)
- LRP5 (LDL receptor related protein 5)
- LSS (lanosterol synthase)
- LTBP2 (latent transforming growth factor beta binding protein 2)
- MAG (myelin associated glycoprotein)
- MARCO (macrophage receptor with collagenous structure)
- MARS1 (methionyl-tRNA synthetase 1)
- MATN1 (matrilin 1)
- MMP13 (matrix metallopeptidase 13)
- MPO (myeloperoxidase)
- MSC (musculin)
- MSN (moesin)
- MX1 (MX dynamin like GTPase 1)
- MYH1 (myosin heavy chain 1)
- MYH2 (myosin heavy chain 2)
- MYH3 (myosin heavy chain 3)
- MYH7 (myosin heavy chain 7)
- MYH8 (myosin heavy chain 8)
- MYO1H (myosin IH)
- NFATC1 (nuclear factor of activated T cells 1)
- NFATC2 (nuclear factor of activated T cells 2)
- NPL (N-acetylneuraminate pyruvate lyase)
- NPS (neuropeptide S)
- PALM (paralemmin)
- PELO (pelota mRNA surveillance and ribosome rescue factor)
- PERP (p53 apoptosis effector related to PMP22)
- PLG (plasminogen)
- PLXNA2 (plexin A2)
- PRL (prolactin)
- PTGS2 (prostaglandin-endoperoxide synthase 2)
- PTH (parathyroid hormone)
- PTHLH (parathyroid hormone like hormone)
- PTS (6-pyruvoyltetrahydropterin synthase)
- RAN (RAN, member RAS oncogene family)
- RASA2 (RAS p21 protein activator 2)
- REN (renin)
- RORA (RAR related orphan receptor A)
- RUNX2 (RUNX family transcription factor 2)
- SAG (S-antigen visual arrestin)
- SCD (stearoyl-CoA desaturase)
- SEMA3A (semaphorin 3A)
- SMAD4 (SMAD family member 4)
- SOBP (sine oculis binding protein homolog)
- SRI (sorcin)
- SSX2IP (SSX family member 2 interacting protein)
- STAM (signal transducing adaptor molecule)
- STOM (stomatin)
- STRAP (serine/threonine kinase receptor associated protein)
- TBX5 (T-box transcription factor 5)
- TCF21 (transcription factor 21)
- TG (thyroglobulin)
- TGFB1 (transforming growth factor beta 1)
- TGFB3 (transforming growth factor beta 3)
- UBC (ubiquitin C)
- UBE3A (ubiquitin protein ligase E3A)
- UST (uronyl 2-sulfotransferase)
- VIP (vasoactive intestinal peptide)
- WIZ (WIZ zinc finger)
- ZIC2 (Zic family zinc finger 2)
